Gene list: SUDHL4
Species: Homo sapiens
Database: Harmonizome dataset CCLE Cell Line Gene Mutation Profiles
Description: cell line derived from haematopoietic_and_lymphoid_tissue (Cancer Cell Line Encyclopedia)
Set type: cell line
Association: gene-cell line associations by mutation of gene in cell line
Measurement: gene mutation by hybrid capture sequencing

Genes (79):
- AAK1 (AP2 associated kinase 1)
- ACACA (acetyl-CoA carboxylase alpha)
- ADAM17 (ADAM metallopeptidase domain 17)
- ADAM28 (ADAM metallopeptidase domain 28)
- AKAP9 (A-kinase anchoring protein 9)
- ALPK2 (alpha kinase 2)
- ALS2 (alsin Rho guanine nucleotide exchange factor ALS2)
- ARAF (A-Raf proto-oncogene, serine/threonine kinase)
- ASPH (aspartate beta-hydroxylase)
- ATP13A5 (ATPase 13A5)
- BCL2 (BCL2 apoptosis regulator)
- BCL3 (BCL3 transcription coactivator)
- CDC42BPB (CDC42 binding protein kinase beta)
- CDK10 (cyclin dependent kinase 10)
- CDK20 (cyclin dependent kinase 20)
- CEP43 (centrosomal protein 43)
- CHD1 (chromodomain helicase DNA binding protein 1)
- CHD9 (chromodomain helicase DNA binding protein 9)
- CIITA (class II major histocompatibility complex transactivator)
- CLTCL1 (clathrin heavy chain like 1)
- CNTN6 (contactin 6)
- COQ8A (coenzyme Q8A)
- EHBP1 (EH domain binding protein 1)
- EP300 (EP300 lysine acetyltransferase)
- EPHB6 (EPH receptor B6)
- ETV1 (ETS variant transcription factor 1)
- FGFR3 (fibroblast growth factor receptor 3)
- FLI1 (Fli-1 proto-oncogene, ETS transcription factor)
- FLT4 (fms related receptor tyrosine kinase 4)
- GLYATL2 (glycine-N-acyltransferase like 2)
- GRIA3 (glutamate ionotropic receptor AMPA type subunit 3)
- HERC2 (HECT and RLD domain containing E3 ubiquitin protein ligase 2)
- HNF1A (HNF1 homeobox A)
- ILK (integrin linked kinase)
- KLK7 (kallikrein related peptidase 7)
- LMTK1 (lemur tail kinase 1)
- LRP1B (LDL receptor related protein 1B)
- MAML2 (mastermind like transcriptional coactivator 2)
- MAML3 (mastermind like transcriptional coactivator 3)
- MAP2K6 (mitogen-activated protein kinase kinase 6)
- MAP3K1 (mitogen-activated protein kinase kinase kinase 1)
- MAP3K14 (mitogen-activated protein kinase kinase kinase 14)
- MAPK12 (mitogen-activated protein kinase 12)
- MAPKAPK3 (MAPK activated protein kinase 3)
- MAST2 (microtubule associated serine/threonine kinase 2)
- MSH3 (mutS homolog 3)
- NCAM1 (neural cell adhesion molecule 1)
- NCOA2 (nuclear receptor coactivator 2)
- NCOA3 (nuclear receptor coactivator 3)
- NEK3 (NIMA related kinase 3)
- NR1H2 (nuclear receptor subfamily 1 group H member 2)
- NR3C1 (nuclear receptor subfamily 3 group C member 1)
- NRBP2 (nuclear receptor binding protein 2)
- PAPPA (pappalysin 1)
- PCDH15 (protocadherin related 15)
- PDE4DIP (phosphodiesterase 4D interacting protein)
- PI4KA (phosphatidylinositol 4-kinase alpha)
- PIK3C2G (phosphatidylinositol-4-phosphate 3-kinase catalytic subunit type 2 gamma)
- PIK3CB (phosphatidylinositol-4,5-bisphosphate 3-kinase catalytic subunit beta)
- PIM1 (Pim-1 proto-oncogene, serine/threonine kinase)
- PKHD1 (PKHD1 ciliary IPT domain containing fibrocystin/polyductin)
- PLK2 (polo like kinase 2)
- PPARGC1A (PPARG coactivator 1 alpha)
- PRKDC (protein kinase, DNA-activated, catalytic subunit)
- PTPRC (protein tyrosine phosphatase receptor type C)
- RECQL4 (RecQ like helicase 4)
- ROBO2 (roundabout guidance receptor 2)
- SMG1 (SMG1 nonsense mediated mRNA decay associated PI3K related kinase)
- SORL1 (sortilin related receptor 1)
- STK31 (serine/threonine kinase 31)
- TAF1L (TATA-box binding protein associated factor 1 like)
- TBK1 (TANK binding kinase 1)
- TG (thyroglobulin)
- TLK2 (tousled like kinase 2)
- TP53 (tumor protein p53)
- TP63 (tumor protein p63)
- TRRAP (transformation/transcription domain associated protein)
- VCPIP1 (valosin containing protein interacting protein 1)
- VEGFC (vascular endothelial growth factor C)
